# congenital myopathy 23

Organism: Xenopus laevis
Source: Alliance of Genome Resources disease annotations
Evidence codes: IEA electronic annotation

A congenital myopathy that has material basis in heterozygous mutation in the TPM2 gene on chromosome 9p13.

Associated genes (2):
- tpm2.L (tropomyosin 2 L homeolog): implicated via orthology, IEA based on TPM2 (Hsa)
- tpm2.S (tropomyosin 2 S homeolog): implicated via orthology, IEA based on TPM2 (Hsa)

Identifier: DOID:0110932
Synonyms: CAP myopathy, TPM2-related; CMYO23; NEM4; nemaline myopathy 4; nemaline myopathy 4, autosomal dominant; nemaline myopathy caused by mutation in the tropomyosin 2 gene
Parent terms: is a autosomal dominant disease; is a congenital myopathy
